Organism: Homo sapiens
Source: miEAA, miRWalk GO mature

microRNAs (42):
- hsa-miR-183-5p
- hsa-miR-92b-3p
- hsa-let-7b-5p
- hsa-miR-20a-5p
- hsa-miR-30a-5p
- hsa-miR-203a-3p
- hsa-miR-375-3p
- hsa-miR-766-3p
- hsa-let-7c-5p
- hsa-miR-24-3p
- hsa-miR-181b-5p
- hsa-miR-26b-5p
- hsa-miR-320a-3p
- hsa-miR-941
- hsa-miR-342-3p
- hsa-miR-331-3p
- hsa-miR-1180-3p
- hsa-miR-335-5p
- hsa-miR-455-3p
- hsa-miR-149-5p
- hsa-miR-128-3p
- hsa-miR-1224-5p
- hsa-miR-590-3p
- hsa-miR-630
- hsa-miR-30c-5p
- hsa-miR-222-3p
- hsa-miR-296-3p
- hsa-miR-423-5p
- hsa-miR-484
- hsa-miR-29a-3p
- hsa-miR-182-5p
- hsa-miR-148b-3p
- hsa-miR-17-5p
- hsa-miR-92a-3p
- hsa-miR-197-3p
- hsa-miR-18a-5p
- hsa-miR-200a-3p
- hsa-miR-99b-3p
- hsa-miR-124-3p
- hsa-miR-140-5p
- hsa-miR-193b-3p
- hsa-miR-125b-5p

microRNA set: GO0070064 proline rich region binding
